SMYD5 (Homo sapiens): relations recorded in MSigDB transcription factor motif sets

SMYD5 has its expression controlled by AR; EGR1; EGR2; EGR3; EGR4; HNF4A; NR2F2; PITX2; PPARA; PPARG; YY1.